Set: TE5
Species: Homo sapiens
Database: Harmonizome dataset CCLE Cell Line Gene CNV Profiles
Description: A immortal human esophagus-derived cell line cell that has the characteristics: Human cell line derived from poorly differntiated esophageal squamous cell carcinoma. Not transplantable to nude mouse. TKG0256 (Deposited from Tohoku Univ.). (Cell Line Ontology, CLO_0051375)
Set type: cell line
Association: gene-cell line associations by copy number variation of gene across cell lines
Measurement: copy number variation by microarray

High copy number (1195):
DPY19L1, GC, NPFFR2, SLC15A3, CD5, TMEM138, TMEM109, VPS37C, CD6, CYB561A3, TKFC, TMEM132A, PRPF19, TMEM216, DDB1, ZP1, CCDC86, CPSF7, PTGDR2, MS4A2, OOSP2, MS4A3, MRPL16, MS4A10, CBLIF,
MS4A6A, MS4A8, MS4A15, OR10V1, MS4A4A, MS4A6E, MS4A7, OR4D11, STX3, MS4A14, OR10V2P, MPEG1, DTX4, TCN1, OR4D9, LINC00301, MS4A5, MS4A12, FAM111B, OR5A1, MS4A13, FAM111A, OR5A2, OR5AN1, OR4D10,
MS4A1, OR4D6, OR4C6, OR4S2, OR4P4, TP53TG1, ABCB4, GRM3, CROT, TMEM243, ELAPOR2, DMTF1, ABCB1, SLC25A40, DBF4, RUNDC3B, MIR3151, BAALC-AS1, PGA3, HNRNPUL2-BSCL2, INCENP, GNG3, BSCL2, LRRN4CL, HNRNPUL2,
C11ORF48, CSKMT, UQCC3, UBXN1, SNORA57, INTS5, GANAB, SCGB1D1, SCGB2A1, OR6Q1, OR5B17, OR9Q2, OR10Q1, OR1S1, OR1S2, OR10W1, ZFP91, ZFP91-CNTF, CNTF, GLYAT, LPXN, GLYATL2, OR5B21, OR5B3, OR5B2,
OR5B12, TPTE2, ANKRD26P3, LINC00421, RNU6-52P, TUBA3C, OXR1, LINC00442, ANKRD20A9P, ABRA, GLYATL1, ADGRL3, RIMS2, MIR3162, OSBP, PATL1, SYT7, LRRC10B, MIR4488, SAXO4, SDHAF2, TTC9C, OR5M10, CES1, APOB,
LDAH, GDF7, RPLP0P2, BAALC, TMEM179B, TMEM223, TAF6L, NXF1, WDR74, STX5, SNHG1, CHRM1, SNORD30, SNORD31, SLC3A2, SNORD22, SNORD25, SNORD27, SNORD26, SNORD29, SNORD28, SLC22A6, MTA2, EML3, B3GAT3,
EEF1G, ROM1, TUT1, SCGB1D2, PGA4, POLR2G, ZFPM2, OR9Q1, OR9I1, UBR5, VWCE, TRG-AS1, OR5M1, OR5M11, ODF1, ADAM22, RAB3IL1, FTH1, BEST1, HS1BP3, FADS3, OR8H1, OR5T1, DAGLA, FADS2,
MIR1908, TMEM258, FEN1, FADS1, MIR611, MYRF, MYRF-AS1, SLC22A24, SLC22A8, SCGB1D4, PGA5, SELENOH, BTBD18, P2RX3, SSRP1, CNOT12, APLNR, PRG2, PRG3, OR5M8, SLC43A3, OR5AP2, OR5AR1, OR9G1, OR9G9,
OR8J1, OR8K3, OR5M9, OR5M3, OR8K1, LOC728040, AFP, COX18, ALB, AFM, RASSF6, ANKRD17, OR8U3, OR8U1, OR5T3, SCGB2A2, SCGB1A1, AHNAK, RTN4RL2, SLC43A1, TIMM10, SMTNL1, UBE2L6, ZDHHC5, CLP1,
MIR130A, SERPING1, YPEL4, TMX2, MED19, SLC22A10, LRRC55, CTNND1, TRMT112, CCDC88B, PRDX5, MIR1237, RPS6KA4, KCNK4, CATSPERZ, ESRRA, GPR137, SLC22A9, TEX47, OR5AK2, OR9G4, TRPT1, FERMT3, FLRT1, NUDT22,
VEGFB, DNAJC4, FKBP2, PPP1R14B, BAD, PLCB3, OR4C11, PARM1, ZBTB3, SLC22A25, TMX2-CTNND1, SLC22A12, SLC22A11, SRI, STEAP4, TPTE, RASGRP2, OR5AK4P, PTGER2, PLAAT5, ERO1A, FERMT2, GNPNAT1, PSMC6, STYX,
STIP1, CLDN12, BTC, OR5L2, OR5D18, OR5D13, OR5D14, OR5L1, EREG, PLAAT2, LGALS12, PLAAT4, NRXN2, PTGDR, BEX2, BEX3, TCEAL9, TCEAL7, TCEAL5, TCEAL8, TXNDC16, GPR137C, PYGM, SF1, MEN1,
MAP4K2, DDHD1, NID2, MACROD1, ZFTA, SPINDOC, GTPBP10, CFAP69, DPY19L2P4, STEAP1, STEAP2, MIR5692A1, MIR5580, OR5T2, OR5J2, AREG, PLAAT3, OR8U8, ASRGL1, FRMD6-AS1, NAA40, MIR3976HG, COX8A, MIR3976, TMEM200C,
OR4C46, FZD1, LRRC30, BMP4, CDC42BPG, MIR192, MIR194-2, LAMA1, LINC00668, RTRAF, ABHD12B, TMX1, PYGL, DMAC2L, CDKL1, ATL1, MAP4K5, SAV1, LINC00640, MARK2, RCOR2, RTN3, NIN, CDK14, OR4A5,
MIR4317, LINC01387, OR5D16, ADAMTS3, LINC00526, ARHGAP28, LINC00667, AKAIN1, ZBTB14, OR4A15, EPB41L3, LINC00486, FRMD6-AS2, FRMD6, ZNF804B, GPHA2, PPP2R5B, EHD1, OR5AS1, L2HGDH, TRIM9, ATL3, KIF21A, SLC2A13, OR4C16,
OR4C15, C1QTNF8, SSTR5-AS1, SSTR5, LMF1, SOX8, OR5F1, OR7E5P, TPSB2, TPSAB1, TSR3, BAIAP3, GNPTG, UBE2I, TPSD1, TPSG1, LINC01588, LINC01599, VCPKMT, LRR1, POLE2, RPS29, ARF6, OR8J3, OR8K5,
OR8H3, RPL36AL, MGAT2, DNAAF2, CACNA1H, MIR570, SDHAP2, OR4A16, SOS2, TRIM48, TRIM51HP, CRAMP1, NEMF, KLHDC2, KLHDC1, UNKL, ARL2, TRIM51, SNX15, ARL2-SNX15, SAC3D1, NAALADL1, ATG2A, MAJIN, BATF2,
TM7SF2, MRPL49, ZNHIT2, FAU, CDCA5, VPS51, ZFPL1, CATSPERH, SYVN1, OR10AG1, OR5I1, OR5W2, OR8H2, OR8I2, REDIC1, ABCD2, RAB12, MTCL1, CAPN1, SPDYC, VENTXP1, CCDC78, CIAO3, METRN, HAGHL,
ANTKMT, PRR25, GNG13, MIR662, CHTF18, RPUSD1, OTUB1, GXYLT1, MIR3177, JPT2, L3MBTL4, TMEM204, UQCC4, LRRK2, SLC22A20P, SDAD1, NAAA, PRSS27, OR2C1, MTRNR2L4, ZNF174, ZSCAN32, NAA60, ZNF597, C16orf90,
SAMD9, TAC1, COL8A1, FAM234A, ARHGDIG, RGS11, SNORD60, MIR3180-5, RAB26, MIR4516, MAGEB18, MAGEB6, FBXL16, MSLN, MIR1225, PKD1, LOC283194, OR2T29, ZCRB1, PCCB, PPHLN1, PRICKLE1, CCDC154, CLCN7, IFT140,
DLX5, DLX6, DLX6-AS1, SEM1, LOC100192426, YAF2, NLRC3, HEPACAM2, PPEF2, TFPI2, GNGT1, MEFV, OR1F2P, ZNF200, OR1F1, GNG11, MIR3178, TIGD7, ZNF263, ZNF75A, LINC00921, WFIKKN1, METTL26, MCRIP2, NTN3,
TEDC2, TBC1D24, ATP6V0C, AMDHD2, CEMP1, WDR90, ABCA17P, CCNF, IFT38, RHBDL1, RHOT2, JMJD8, WDR24, STUB1, MLST8, SAMD9L, TRAF7, CASKIN1, SDHAF3, MSL2, PDIA2, PTX4, MIR4489, RELA, SIPA1,
MIR4690, PCNX3, BRICD5, DNASE1L2, E4F1, ECI1, PGP, NHLRC4, MIR5587, LINC00235, SOX14, MIR3176, NME4, CAPN15, PGAP6, PIGQ, DECR2, LOC100134368, PRR35, A4GNT, STAG1, AXIN1, IGFALS, SPSB3, NUBP2,
HAGH, EME2, MRPS34, NME3, PDZRN4, MAPK8IP3, TELO2, SNORA64, SNHG9, SNORA10, SNORA78, RPS2, ZNF598, GFER, NHERF2, MSRB1, NPW, SYNGR3, RPL3L, NTHL1, NDUFB10, TBL3, NOXO1, RNF151, HS3ST6,
FAHD1, PCDH11X, LINC00254, MEIOB, IL20RB, SLC25A45, TIGD3, DPF2, BET1, SLX4, FOXL2NB, FOXL2, DNASE1, VPS50, PRR23B, PRR23C, NME9, PRR23A, SRRM2, ELOB, SRRM2-AS1, SLC4A4, GNG2, ZSCAN10, ZNF213,
ZNF205-AS1, ZNF205, MIR4652, MIR489, MIR653, PRSS21, CALCR, PRSS33, PRSS41, FLYWCH2, ZG16B, PRSS30P, KREMEN2, FLYWCH1, MTERF1, AKAP9, CYP51A1, PRSS22, LRRD1, DBR1, GATAD1, MGC16142, RBM48, ANKIB1, LOC100506136,
KRIT1, PEX1, LUC7L, ARMC8, MIR4717, MIR3677, MIR940, RNPS1, CLDN18, ABCA3, MUC20, MRPL28, RAB11FIP3, ORM1, TSC2, DZIP1L, RAB40C, NTF3, SLC35G2, NCK1, COL1A2, POU6F2, POLA2, CDC42EP2, PISRT1,
BPESC1, MRAS, DLGAP1-AS5, OR2T34, TNFRSF12A, HCFC1R1, CLDN9, CLDN6, MMP25, LOC100128770, BICDL2, THOC6, IL32, ALG10B, PAQR4, PKMYT1, GREP1, FRMD8, PPP2R3A, CDK6, SCARNA23, CASD1, MAP3K11, ZC3H12B, LAS1L,
FRMD8P1, NMNAT3, IL17RA, SNX32, OVOL1, RBP1, RBP2, PEG10, SGCE, MUS81, CFL1, CTSW, EFEMP2, CCDC85B, FIBP, FOSL1, ESYT3, FAIM, CEP70, TRAP1, CREBBP, ZNRD2, ZNRD2-DT, FAM89B, NEAT1,
RNASEH2C, KAT5, SMIM22, ROGDI, MIR591, GLYR1, UBN1, FAM133B, PDK4, PON1, PON2, PON3, ASB4, CBLL2, ARX, POLA1, PCYT1B, UPK3B, GAB4, PXYLP1, SLC25A36, KCNK7, EHBP1L1, ADCY9, YY2,
AP5B1, MRPS22, COPB2, TRIM42, C11orf68, DRAP1, PTPRM, DNAAF8, SEPTIN12, ZNF500, PIK3CB, HEPH, MIR612, CORO7-PAM16, CORO7, PAM16, SART1, VASN, HSFY1P1, CECR7, PHEX-AS1, SUPT20HL1, PDK3, RAB11FIP4, OMG,
EVI2B, SPSB4, PTCHD1, ZC4H2, CST6, BANF1, EIF1AD, CATSPER1, UBALD1, C16orf96, DDX53, PHEX, CNKSR2, DYNC1I1, DNAJA3, ANO2, SLC25A13, CNTN1, NUDT16L1, MGRN1, TSGA10IP, GLIS2, XRN1, PPP1R9A, PYDC2,
HBM, HBA1, HBA2, HBQ1, ZFX-AS1, EIF2S3, PRDX4, SUPT20HL2, GLRA2, NAGPA-AS1, EVI2A, CDIP1, GMNC, NMRAL1, HMOX2, GNAO1-AS1, LOC283856, KLHL34, MBTPS2, SMPX, RNF7, GRK7, ATP1B3, MIR223, UTS2B,
LOC652276, ROCK1, ANKS3, LTBP3, VWF, NAGPA, OSTN, LOC100507501, TFAP4, FLJ42627, SRL, TRPC1, CCDC50, PAQR9, LOC100507389, RASA2, CXorf58, ZFX, KLHL15, ACOT9, FANCB, MOSPD2, ALG1, EEF2KMT, C16orf89,
ZBTB38, MIR3935, CPNE2, CETP, NLRC5, SMS, GAL3ST3, SF3B2, LOC100289361, ADIPOQ-AS1, CHST2, U2SURP, HERPUD1, VSIG4, SCYL1, SLC12A3, PDPK1, MIR138-2, TMEM207, CLDN16, GK5, SEC14L5, PLS1, CLDN1, APOOP5,
MALAT1, HAPSTR1, APOO, PIGA, VEGFD, ASB11, ASB9, CES5A, CCT8L2, SNAR-I, TPTEP1, SLC9A9-AS1, COQ9, POLR2C, DOK4, MT1F, MT1B, MT1X, MT1H, MT1G, MT1IP, KIFC3, CCDC102A, CCL17, CIAPIN1,
CCL22, CX3CL1, TFDP2, ADIPOQ, RTP1, NUP93, SNORD2, KNG1, XKR3, RTP4, TMEM186, PPL, KLC2, RAB1B, ATR, RPL39L, MASP1, GPC6, PMM2, CARHSP1, EIF1AX, RPS6KA3, SCARNA9L, CLSTN2, ST6GAL1,
SAT1, PCOLCE2, BEND2, CA5B, INE2, AP1S2, ZRSR2, BMX, CLTRN, MT3, MT4, CD248, AMFR, NUDT21, OGFOD1, BBS2, MT2A, MT1L, MT1M, MT1E, MT1A, MT1DP, MT1JP, SPMIP8, ADGRG5,
CPNE8, SST, MIR548AJ2, RTP2, KATNB1, TMLHE, PSME3IP1, MSN, LOC644669, SNORA81, SNORA4, SNORA63, MIR1248, USB1, ZNF319, MMP15, CFAP263, IL1RAP, CFAP20, POMZP3, P3H2, ABAT, DLGAP1, SCML1, RAI2,
YIF1A, TMEM151A, CNIH2, PACS1, TRA2B, TMEM114, METTL22, DGKG, ARL2BP, LOC729609, MIR23C, MAP7D2, RSPRY1, ACE2, IGF2BP2-AS1, SLC29A2, RIN1, B3GNT1, BRMS1, KCTD5, ANKRD62P1-PARP4P3, GNAO1, GRPR, BCL6, LOC100131635,
GRIN2A, DRC7, CNGB1, XXYLT1, NF1, PRSS54, SETD6, RFC4, EIF4A2, NDRG4, GINS3, CSNK2A2, SNORA50A, SNORA46, LOC253573, ARMC10, NAPEPLD, RPL19P12, PMPCB, LSG1, FAM43A, NMRAL2P, SLC38A7, PLLP, BCLAF3,
MAP3K13, ETV5, IGF2BP2, SCML2, RS1, CDKL5, DNAJB11, ADGRG3, ADGRG1, AHSG, FETUB, PSMC2, DNAJC2, MIR944, GOT2, LRRC17, OBI1-AS1, FBXL13, ERVK13-1, LPP-AS2, FLJ42393, ATP13A3-DT, ATP13A3, GP5, CPN2,
LRRC15, LINC00887, PDHA1, SLC26A5, LOC100507391, SENP2, HES1, CNOT1, TMEM41A, LIPH, EHHADH-AS1, EHHADH, PHKA2-AS1, PHKA2, CA5BP1, MRPL11, NPAS4, MIR548AX, RBBP7, S100G, RELN, USP7, MIS18BP1, REPS2, LHFPL3-AS1,
ATF7IP2, KMT2E-AS1, DVL3, ABCF3, AP2M1, EIF2B5, HTR3E, MGC2889, SH3KBP1, PLAAT1, ATP13A5, CRYGS, TBCCD1, ABCC5-AS1, HTR3D, ABCC5, PARL, MAP6D1, ADGRG2, MAP3K15, TPRG1-AS2, IRX3, SNORD127, DPY19L2P2, FKBP3,
FGL2, FANCM, MCCC1, DCUN1D1, MIR4768, PRPF39, DORIP1, KLHL28, LOC647323, DPPA2P3, ATP11B, TPRG1, RPL10L, PPEF1, TXLNG, CTPS2, PEX5L, ALG3, VWA5B2, MIR1224, CAMK2N2, ECE2, MIR548W, ACAP2, LINC01004,
KLHL24, ZDHHC24, KMT2E, CCDC87, SALL1, TMEM44-AS1, TMEM44, MAGEF1, EPHB3, VPS8, LAMP3, HTR3C, CDH8, SNORD66, CHRD, THPO, RBM4B, CLCN2, FAM131A, POLR2H, SNTB2, LHFPL3-AS2, CCDC146, B3GNT5, CTSF,
ACTN3, CYLD, C3orf70, NOD2, GSAP, NHS, RBM4, ORC5, RBM14-RBM4, CCS, RBM14, TOGARAM1, KLHL6, CNEP1R1, HEATR3, SNX20, CBLN1, C16orf78, CASC16, USP13, MRPL47, NDUFB5, ACTL6A, TTC14, FSCB,
CCDC39, BBS1, LOC643802, PELI3, UTP4, SHCBP1, VPS4A, TMED6, NIP7, COG8, PDF, LINC00919, LINC02911, OPA1-AS1, PSMD2, EIF4G1, IRX5, CRNDE, MIR140, SPTBN2

Low copy number (571):
UPRT, SLC16A2, TMCO1, INGX, AWAT1, TEX11, ZCCHC13, TSIX, LOC100132741, PHKA1, FHIP1A, TAF1, KIF4A, LINC00891, NAP1L2, NAP1L6P, GDPD2, MIR676, PJA1, GJB1, PDZD11, FAM226B, FAM226A, CYSLTR1, PGK1,
MIR374C, RAB41, XIST, MAGEE1, MIR421, COX7B, CDX4, OGT, ARR3, NEXMIF, PGAM4, FTX, MIR384, PABPC1L2B, NALF2, DLG3, IGBP1, RLIM, TAF9B, MIR374B, ZMYM3, NONO, TXNDC15, ITGB1BP2, RPS4X,
PBDC1, FGF16, YIPF6, MIR374A, MAGT1, GALNT2, MIR545, SLC7A3, CHIC1, MAP2K4P1, EFNB1, PABPC1L2A, SNX12, LINC00662, ZNF211, ZSCAN4, TEX101, SRPK2, TSPAN15, LINC01000, HYAL4, TMEM229A, HYAL6P, NDUFA5, GPR85,
LMOD2, TAS2R16, ASB15, SMIM30, FEZF1-AS1, SPAM1, FEZF1, MDFIC, ANKRD7, CAV2, CAV1, TMEM168, ST7-AS1, ST7-OT4, ST7-OT3, CAPZA2, LSMEM1, IFRD1, MIR3666, WNT2, ASZ1, ST7-AS2, LOC154872, TES, PODXL,
FAM180A, CYREN, TMEM140, LUZP6, MTPN, STRA8, FLJ40288, CALD1, AKR1B1, BPGM, AKR1B15, AKR1B10, RBM28, IMPDH1, PRRT4, MGC27345, LEP, HILPDA, PAX4, ARF5, GCC1, FSCN3, MIR129-1, WNT16, MIR592,
ZNF800, MIR593, CPED1, ING3, LRRC4, SND1-IT1, TSPAN12, URB1, GARIN1A, KCP, LOC100130705, ATP6V1F, MIR183, RNA5SP244, MIR96, MIR182, TSPAN33, SMO, UBE2H, SMKR1, IRF5, OPN1SW, CALU, CCDC136, LOC407835,
TNPO3, TPI1P2, NRF1, STRIP2, SSMEM1, CPA2, KLHDC10, TMEM209, CEP41, MESTIT1, MIR335, MEST, CPA1, KLF14, CPA5, TSGA13, COPG2, MIR29A, MIR29B1, AHCYL2, WASL, IL2RG, MIR4328, ERCC6L, CITED1,
STARD8, PIN4, EGLN1, RPS26P11, LPAR4, ATP7A, FOXO4, MIR548M, GCNA, TTC3P1, OTUD6A, RTL3, JPX, P2RY4, P2RY10, CXorf65, MAGEE2, SLC4A7, AWAT2, PALMD, CXCR3, HSD52, C5AR1, C5AR2, ZNF154,
ZNF551, PPP1R3A, FOXP2, RNF148, RNF133, STMP1, PLCB4, IQUB, POT1, CFTR, SLC13A1, CTTNBP2, WDR91, AGBL3, SLC35B4, FLNC, CPA4, ZC3HC1, EIF3IP1, ZNF277, PPIAL4E, RCL1, CRIM1, CNOT4, ITM2A,
FLJ44635, NLGN3, POU3F4, MED12, SNRNP25, POLR3K, PLGRKT, PTPRZ1, GPR37, SLC13A4, METTL2B, SND1, PDE8B, PCBD2, MIR4461, RABL2B, RPL23AP82, IL17REL, PIM3, ALG12, BRD1, LOC90834, ZBED4, MAPK12, HDAC10,
KLHDC7B, TUBGCP6, SYCE3, ADM2, SCO2, NCAPH2, MIOX, MAPK8IP2, LMF2, RAB23, BAG2, BEND6, SAMTOR, KIAA1586, ZNF451, ABCB7, UBE2DNL, ZNF711, CYLC1, ZDHHC15, GPR174, POF1B, DHX34, LRRN3, AASS,
KCND2, CADPS2, TJP2, TFEC, ACR, ST7, PANX2, MOV10L1, MAPK11, ARSA, CHKB-DT, SHANK3, MPHOSPH6, CHKB, GSTCD, PAX7, MARVELD2, RAD17, LOC400736, ULK2, SATL1, HDAC8, ATRX, GARIN1B, LINC-PINT,
LRGUK, LINC01023, TYMP, NBPF15, ISL2, PRAMEF15, PRAMEF9, PRAMEF14, LOC441601, RTL5, HDX, CHCHD3, MKLN1, OTOA, NREP-AS1, EPB41L4A-AS1, SNORA13, STARD4, EPB41L4A-AS2, TSLP, LOC100289673, MLC1, PLXNB2, CCND2, FOXP1,
CHM, APOOL, STXBP5-AS1, MBD5, NUP205, LSM8, NREP, SLC25A46, SELENOO, DENND6B, GATB, TRIM36, PGGT1B, CCDC112, AP3S1, ARL14EPL, ATG12, CDO1, FEM1C, TMED7, TICAM2, TMED7-TICAM2, SEMA6A, MET, LVRN,
PATJ, FCGR1CP, FAM3C, WDR36, CAMK4, TMEM232, TRABD, CRELD2, SBF1, SGK2, FXN, TBX22, ALDH3A1, JAK1, TTC39B, SIPA1L3, SLC24A2, TDRD5, EXOC4, MAN2A1, DCP2, IMMP2L, YTHDC2, TSSK1B, EDA,
OPHN1, LOC645166, FER, ETS1, PPP6R2, KCNN2, GRIK1, FKBP9, RUMY4, ANKRD20A12P, PPIAL4G, INTS2, STARD4-AS1, MBOAT1, DGAT2L6, ANKRD20A11P, EPB41L4A, EFNA5, BTG3, LINC03147, C21orf91-OT1, MIR125B2, MIR99A, MIRLET7C, RPS6KA6,
HSPA13, MIR3667HG, TMPRSS15, MECP2, NSMAF, C21orf91, CXADR, SAMSN1-AS1, LOC388813, RBM11, MIR767, MIR105-2, MIR105-1, MIR3202-2, MIR3202-1, IRAK1, MIR718, L1CAM, ANKLE2, FBXL17, LINC01549, APC, NCKAP5, PJA2, DDT,
SAMSN1, ABCC13, GABRQ, MAGEA1, ZNF275, TMEM187, BGN, SNORA70, RPL10, TAFAZZIN, DNASE1L1, ATP6AP1, SLC10A3, FAM50A, GDI1, LAGE3, PLXNA3, BRCC3, FUNDC2, CMC4, MTCP1, RAB39B, CLIC2, DOCK4, NRIP1,
NHSL2, COMMD10, PXDNL, PLCL1, GLIS3, LIPI, H2BC18, FATE1, HCFC1, PDZD4, SSR4, NAA10, ARHGAP4, AVPR2, RENBP, CTAG2, SMIM9, FMN2, POTED, UNC5C, CETN2, MAGEA3, VMA21, CNGA2, GPR50,
MIR4330, ZFP92, DUSP9, OPN1LW, IDH3G, PLXNB3, SRPK3, BCAP31, PNCK, ABCD1, G6PD, FAM3A, IKBKG, HMGB3, SNORA36A, MIR664B, SNORA56, PRODH, SLC6A8, SOX5, TPGS2, DDTL, MCF2L, MIR4318, MAGEA4,
MIR452, MAGEA12, MAGEA10, CCNQ, TREX2, KC6, DKC1, REEP5, PIK3C3, LOC388692, MIR3156-3, LOC100533997, MAGEA5P, TEX28, TKTL1, EMD, F8, GAB3, CPT1B, CHKB-CPT1B, MIR5583-1, MIR5583-2, SYT4, KIAA1328, GSTT2B,
GABRE, CSAG1, OPN1MW2, OPN1MW, PASD1, PRRG3, SRP19, MPP1, LAIR2, LAIR1, KIR3DX1, MIR4319, LILRA4, CDC42EP5, LENG9, TTYH1, LENG8, ATP2B3, VBP1, CLASP1, ERC2, CAMK1D, MCC, CLIC5, MIR99AHG,
MAP3K20-AS1, LILRA5, HAUS7, UBL4A, LOC100506085, NIFK-AS1, LOC728554, MAP3K20, MAGEA6, KIF26B, LOC100272216, GTF2H2C, GTF2H2C_2, CHODL, LINC00869, USF2, HAMP, LSR, CEBPD, TSFM, AVIL
